# Sabia mammarenavirus nucleocapsid protein

Organism: Homo sapiens
Source: Enrichr library Virus-Host PPI P-HIPSTer 2020
Set type: human proteins that interact, or are predicted to interact, with a virus or viral protein
Resource: http://phipster.org/

Genes (16):
- ATM (ATM serine/threonine kinase)
- CDK2 (cyclin dependent kinase 2)
- CSNK2A1 (casein kinase 2 alpha 1)
- CTNNB1 (catenin beta 1)
- FN1 (fibronectin 1)
- GRB2 (growth factor receptor bound protein 2)
- SFN (stratifin)
- SRC (SRC proto-oncogene, non-receptor tyrosine kinase)
- STAT1 (signal transducer and activator of transcription 1)
- STAT3 (signal transducer and activator of transcription 3)
- YWHAB (tyrosine 3-monooxygenase/tryptophan 5-monooxygenase activation protein beta)
- YWHAE (tyrosine 3-monooxygenase/tryptophan 5-monooxygenase activation protein epsilon)
- YWHAG (tyrosine 3-monooxygenase/tryptophan 5-monooxygenase activation protein gamma)
- YWHAH (tyrosine 3-monooxygenase/tryptophan 5-monooxygenase activation protein eta)
- YWHAQ (tyrosine 3-monooxygenase/tryptophan 5-monooxygenase activation protein theta)
- YWHAZ (tyrosine 3-monooxygenase/tryptophan 5-monooxygenase activation protein zeta)
